BRD4 (bromodomain containing 4) (part 7 of 18)
Homo sapiens, GTRD 20.06

Method: at least one ChIP-seq meta-cluster of the factor in the promoter, -1000 to +100 bp from the transcription start site

Bound genes, continued:
AC130650.2, STMP1, AC080188.1, AC084018.1, BAX, NHLRC2, FBXO39, GAPDHS, ENSG00000279235, ENSG00000271215, LOC124903436, ENSG00000272431, AL627171.1, ENSG00000234620, ENSG00000236857, LOC100421692, GNA14-AS1, KCNK17, IFNA2, ENSG00000236617, ALDH8A1, AC131159.2, HOATZ, RPL31P36, MDK,
ENSG00000255254, SURF1, ENSG00000228791, LAPTM4B, ENSG00000100101, AC108751.4, ENSG00000216676, LINC02083, LINC01647, ST6GAL2, TRAF2, SYNPR, MIR5002, EML2, KRTAP4-2, H2BC6, CORO6, PICART1, ENSG00000283040, LOC124904963, ENSG00000214433, LOC105375747, SCRT2, WIF1, ENSG00000260488,
AC020743.3, ANKRD42, ENSG00000241690, FER1L5, CXCL2, CCL16, SKOR1, RNA5SP75, PLAAT5, MBD3, ZC3H14, EYA2, ENSG00000260927, AL596202.1, BICC1, LOC392145, CDC23, ENSG00000229072, TRIM50, AL355974.2, ENSG00000172974, MIR6736, ENSG00000271202, ENSG00000231707, PRICKLE3,
ADAM20, ENSG00000223896, RN7SL621P, MIR2113HG, KRTAP10-11, ENSG00000261029, ENSG00000280010, ENSG00000226041, TMEM70, GPS2P2, ENSG00000283084, SCAT8, ENSG00000237360, ENSG00000269153, RAB7B, SPTA1, LIN54, ENSG00000249519, RN7SL127P, ZNF35, LINC00354, ENSG00000258959, ENSG00000280890, HERPUD2, ENSG00000251342,
RNA5SP492, BCLAF1P2, TFR2, VCAN, ENSG00000237352, ENSG00000213590, LOC101926948, SPECC1, MAGEB6, ENSG00000224553, OLIG2, TRIM5, AC010745.3, AC026992.1, IWS1, ENSG00000254199, AC104506.1, AC008641.1, IGHV1-24, MIR1250, ENSG00000249623, AQP8, BABAM2-AS2, MS4A3, ENSG00000271214,
PICALM, ENSG00000225026, UGT8, ENSG00000260152, ADAMTS9-AS1, CUL1, AF107885.2, TIFAB-AS1, NUP50-DT, ENSG00000258689, AC034187.1, ENSG00000231703, HNRNPA3P12, ZNF548, AC012615.4, LINC01467, EXOSC3, HMX1, KATNA1, ENSG00000230990, TRBV18, MIR548P, AC002101.1, AC125421.1, LINC02106,
PPP6C, ANXA3, ENSG00000259371, ITGB8, AL606519.1, RNU7-182P, UQCRHP4, LINC02260, SCRT1, TXNRD1-AS1, AC007406.5, ENSG00000229081, AC064807.3, AC019211.1, ARHGAP42, RNU6-308P, ENSG00000227072, PCNX2, MROH8, AL121987.1, LINC02839, SPAM1, LNX2, ENSG00000261151, AL353604.1,
AL022323.5, ENSG00000235563, VIPR1, SSX2IP, SEC31A, ENSG00000277881, CCM2, AL162591.2, WEE2P1, DHRS7B, AL031056.2, ENSG00000270434, SMIM31, SUZ12, CYP1B1-AS1, TRMT2A, P4HA3-AS1, ENSG00000232208, ARPC3, TMEM105, PFDN1, ENSG00000258290, KLK1, MAPK6-DT, RNU6-752P,
ENTREP2, SIGLEC17P, PANK1-AS1, AC080078.2, ENSG00000248349, GRIA2, ATP8B2, ZFHX2, TRIM14, DEUP1, CFAP119, ENSG00000264775, ENSG00000271589, MIR4536-1, SMG7-AS1, SNRK, C9, RAVER2, AL138963.4, FBP2P1, H1-9P, ENSG00000232916, UQCRB-AS1, AC007728.3, SNORD93,
ZNF780B, BMP7, ENSG00000225463, APBB1IP, CCT8P1, ACSL3, C11orf16, LINC01281, TRAJ36, RNU6-377P, WEE2, AL365204.2, LOC124900446, RN7SKP89, AC005410.2, AL020996.3, TARM1, AHSP, TCP11L2, AC092067.1, DEPDC1B, DACT3, RBM4B, AC008406.1, REDIC1,
RTF1, THG1L, PITPNA-AS1, CXXC4, LINC02274, RPL23AP8, ENSG00000269981, PTPN3, AL162400.2, DZANK1, DCXR, ENSG00000278813, ENSG00000226543, AC011498.2, ENSG00000233013, FASTKD5, ENSG00000224321, SMG9, DDX60, RNU6-954P, ENSG00000234311, MIR532, KDSR, ENSG00000280968, ENSG00000259080,
COL6A5, MIR4774, AC007193.1, CRPP1, LINC00301, PNN, LINC02103, AC007250.1, ENSG00000224886, MIR3158-2, ENSG00000269471, TRIM55, SPINK5, TREX2, ENSG00000254454, SPAG17, AC009133.3, NFE2L1-DT, WDR48, TMEM120B, MIR6811, WDR55, FOSL1, LPAR1, ENSG00000276496,
LINC00993, ENSG00000230121, ENSG00000239254, TMSB4Y, DOCK4, ENSG00000238344, SNORD121A, FZD4, MUC6, SCRN3, ZNF239, ENSG00000279588, ENSG00000236527, MIR106B, IGFN1, AL360157.1, LINC01980, SFN, AL139317.1, IGLV4-60, AC124301.1, AL157762.1, LINC01271, RPL10P13, APOBEC3A,
TAOK3, ENSG00000232445, P2RX5-TAX1BP3, ENSG00000227518, ARF3, ATXN7L3B, RNU7-96P, ENSG00000258570, ADAT3, ENSG00000256804, ENSG00000253312, SAP25, AL592430.1, ENSG00000217566, RPL23AP74, ENSG00000279363, C1QL1, RPL4P6, HOTAIR, RFC4, CYP46A1, AC005901.1, ENSG00000223646, RPS7P3, NCLN,
PMS2P4, ENSG00000276140, SLC20A1, ENSG00000260905, GDPD4, AC010641.1, ARID3A, MDP1, PRIMPOL, ENSG00000270872, PRDX2, EOGT, HPGD, TAF11, ENSG00000236711, AC004691.1, LINC01392, AL513477.2, TELO2, ENSG00000259020, ENSG00000252408, WNT3A, LOC101927089, CDR2, SNORC,
ZC3HAV1L, ENSG00000266184, ENSG00000178660, TRAJ41, LOC105379196, CAMKK2, QPCT, AC022148.1, ENSG00000249363, ENSG00000264300, RNU7-174P, AC083806.3, SNX9, TIGD7, AL359502.1, ITGA6, ENSG00000227864, ENSG00000255583, ENSG00000261725, SNTB1-AS2, KATNBL1, ENSG00000260404, LINC02889, ENSG00000235278, GFY,
UBAC2, ANGPTL2, PLA2G2A, RNA5SP145, TMEM263-DT, ZNF267, RPL22P23, Z99755.2, BBOX1, TMEM14C, ENSG00000270957, AC103563.2, NDRG2, MCRS1, MCRIP2, RN7SL580P, FAR2P3, ENSG00000283000, FAM240A, HNRNPCP10, CTNND1, FTLP10, FTLP13, AC022079.2, ENSG00000271109,
RN7SL380P, YIPF5, FBXL22, LINC01133, RPL21P5, ZNF280B, ENSG00000258506, AC005342.1, PRMT5-DT, ENSG00000228624, SMTNL2, ALAD, ENSG00000240427, LINC02880, FCF1, NEXN-AS1, LINC01910, ENSG00000230273, KCNQ3, ENSG00000213016, SCEL-AS1, ASB12, ENSG00000278924, LOC124903567, ZGPAT,
LINC01012, SMASR, PAK5, AC009065.7, LRRC26, TRABD2B, RNA5SP382, LINC01315, ZNF704, LINC01809, HDAC4-AS1, MIR3142HG, ENSG00000270811, ELAVL2, RNF216-IT1, ENSG00000214286, OR7E158P, ENSG00000275919, RPL23AP56, RNU6-934P, PRPH2, ENSG00000275103, ENSG00000213297, NPHP1, ENSG00000278009,
SINHCAFP3, ENSG00000226329, SPP1, ZNF767P, AC005703.2, LINC02710, RN7SL442P, FAM53A, ENSG00000270316, COA1, MIR323B, OPA1, CFD, UEVLD, LOC124901860, CIMIP2B, ATP6V1D, UBE2H, RNU2-25P, ANXA2R-AS1, RPL37P11, LINC00689, ENSG00000219575, POLR3C, ENSG00000225858,
HSD17B14, ERVV-2, IDH2, EDDM3B, ENSG00000237979, ENSG00000244676, IGLV2-11, TRA2A, ADRA2B, ENSG00000227711, ENSG00000280288, MIR4435-1, PCDHGA1, ENSG00000279775, ENSG00000225885, GOT2P6, CDC26, AL021707.3, DNAJC14, SCGB3A2, OR10AA1P, RPL10P8, RPL22P7, MIR638, MYO3B,
LINC02727, MIR3160-2, RPS9, PLD5, PLA2G12A, ENSG00000256913, ENSG00000261245, ENSG00000184414, ENSG00000244239, SNORA16A, ENSG00000279491, ENSG00000229585, SNORD114-27, AC004918.1, RN7SL336P, CD300LD-AS1, AC100788.1, LRSAM1, AC061709.2, GJB3, TJP2, RPS6P21, ENSG00000270729, AC096644.3, RHOQ-AS1,
AL135937.1, ENSG00000250848, TMEM43, CCNJL, ENSG00000268080, MIR4686, MIR1288, SHISA6, ENSG00000250243, ENSG00000229287, AC073263.2, AC244517.11, MIR584, AC018558.1, ENSG00000234835, PLA2G12B, RNF166, RBPMS-AS1, BTAF1, ENSG00000224431, SOX9-AS1, RN7SL120P, MEGF10, LINC00927, IDI2-AS1,
MIR2117HG, LINC03084, AC005224.2, ENSG00000226942, PINK1, SLC60A2-DT, SNORD125, ZNF154, AC090844.2, TMEM18-DT, ENSG00000227508, AL353740.1, AP002768.1, RN7SL647P, CCNDBP1, UCA1, RNU6-88P, RNA5SP423, TTC14, LINC02408, TSR3, ENSG00000274855, RHOT2, RBM46, RNA5SP84,
IMPDH1P10, EEF1D, ENSG00000176998, FKBP9P1, ACTL10, PSORS1C1, UBR2, ENSG00000253978, MIR4297, KRTAP19-2, MTMR11, AC103993.1, ENSG00000270876, GSKIP, ENSG00000144785, MIR3143, HEXA, AGBL5-AS1, TFEC, TRARG1, KLHL35, RALGAPA1, LOC105371240, MAP2K4P1, MIR4696,
JAML, CDKN2D, MIR3689E, CCDC181, LOC124900339, AC096745.2, AC084879.2, MIR1202, ENSG00000277444, ENSG00000235479, AC105137.2, AC023866.2, ENSG00000259477, RPL10AP4, MADD-AS1, DPM2, RABGEF1, NME7, BCL7A, GALP, AC066613.1, ENSG00000217404, AC022762.1, ZNF596, ENSG00000260235,
AL928596.1, IRF5, IGLC1, CHIAP1, FKBP11, RNU6-1209P, AGGF1P6, C4orf46, RNU6-241P, ZNF861P, RNA5SP160, RNA5SP287, RPL7AP75, ENSG00000238059, CDKN2A, ZNF433, THOC7-AS1, RNA5SP281, CASC3, MBIP, TNPO3, AC026726.1, ENSG00000253273, LOC102723701, PIM3,
BRS3, DDX28, AC005291.2, AC009558.2, ENSG00000276923, PMS2CL, TEX14, ENSG00000234356, ELAVL3, PBK, SNX14, ENSG00000213131, ATP1A1, AC097478.2, LINC02271, ENSG00000279730, ENSG00000224452, LMAN1L, NUP93-DT, NOL8P1, LINC00919, LOC124900432, ZNF777, ENSG00000183981, RPS2P52,
LOC105372430, ADPRS, LINC02860, FAM124A, ENSG00000267658, ENSG00000283228, ANKRD36BP1, RPL37P18, PRNP, MIR4787, ENSG00000229122, SPICE1, SDHC, BTNL8, ENSG00000257531, GTF3A, ENSG00000177261, TMEM183AP6, PCP2, ENSG00000215840, ENSG00000243620, ENSG00000237251, TFF3, INCENP, TRBV6-7,
AP3B1, RNU6-1037P, NKAP, ADISSP, MIR5191, FTH1, SLC66A2, AP003472.2, ZNF417, VXN, RAPGEF2, LOC100131496, LINC02930, AL031710.2, TFB2MP1, ENSG00000261637, RN7SL263P, ITGB8-AS1, GMEB2, NUAK1, AC089984.1, DEFB124, LRRC3, RNU6ATAC11P, CSF2RB,
PIK3CD, SYNE4, DNASE1L2, SULT1C2P2, IGHV1-14, LOC124902537, ACTR6, MIR1226, RN7SL217P, ENSG00000251348, DLG3, RNU7-103P, COX7C, LINC00520, OR5V1, ENSG00000280357, ENSG00000234174, RGCC, RAD17, ENSG00000255104, ENSG00000279755, AURKA, AC009318.4, ENSG00000255439, NICOL1,
SP1, LINC01352, HNRNPA3P3, KIT, ENSG00000242088, MIR4769, CHCHD2P5, RN7SL370P, AL136368.1, HBG2, SPTLC1P1, COQ6, SNORD51, ENSG00000258590, ENSG00000279196, ENSG00000278441, AC012464.3, IGHV1-18, LINC02003, ATP5MGL, AL162274.1, HILPDA, ENSG00000221514, LOC124900329, RPL23A,
ETV7, LINC00328-2P, SNORD114-15, SNAP23, AC004870.2, ZNF461, MBL2, IGBP1P3, ENSG00000257062, PRXL2A, ZNF717, CYP4F36P, PFN1, ENSG00000259589, LILRA4, LOC107984970, LIPA, MOCOS, CPLX2, THAP8, GEN1, FAM47E, MRPL38, ENSG00000257674, AL356299.2,
ENSG00000281501, AF181450.1, NF2, C4orf54, TXNRD3, HES6, ENSG00000250666, TRIML2, INVS, MIR5689HG, AC016722.3, ENSG00000188985, ENSG00000250316, ARHGAP45, ENSG00000255139, CDCA3P1, SCML1, MARCHF9, DSC2, LLPHP1, SACK1D, DAB1-AS1, PPT2, ENSG00000261448, SF3B3,
ATP6V1G2, RNLS, ENSG00000272896, LINC01608, ENSG00000253832, AL353708.1, FRMPD4, RN7SKP168, AL359851.1, EPB41L4B, SYT7, SH3GL1, SMARCC1, ENSG00000219891, MAD2L1, LOC101927793, UBE2Z, RPL7L1, SULT1C4, ZNF835, CD48, ZSCAN5B, ENSG00000227468, AC008742.1, ENSG00000266036,
DTD1-AS1, LINC00458, ENSG00000279650, SSX13P, NPM3, DNAI2, AIMP2, ENSG00000249774, SYT6, AC010680.5, LOC100420011, AC009951.5, TMEM161A, AC111152.2, ENSG00000276578, ENSG00000234168, CWC22, ENSG00000259235, CDC42EP3, RN7SL499P, ATRN, LOC105371559, C1orf185, ENSG00000271666, LOC124904882,
TMEM263, NAMPT, PSMD1, AL117378.1, AC006213.5, AC090607.4, PDE1C, ADI1, CPVL-AS2, STPG1, AP000553.2, AC246785.3, AL136295.2, ENSG00000271559, ZNF789, AC020917.2, STEAP2-AS1, LY6D, HAO2, AC027796.1, AC106875.2, RBM42, CHRNA2, AC011396.3, MIR4749,
ELMO1, TMEM273, RAD52, CMPK1P2, LINC01816, AC091979.2, ENSG00000229152, TRBV16, ENSG00000236596, ENSG00000267519, SLC24A3, MMP25, TIMM17A, AL049795.2, ENSG00000241529, ST6GALNAC2, ENSG00000234636, CHRNA6, GRHPR, MIR1267, ENSG00000230216, AP001063.1, MGAM, OLIG3, AL031432.3,
RN7SL363P, KRT74, POLR3B, ENSG00000220635, TRAJ37, ATP8B1, FAM78B, UBQLN4, LYST-AS1, ZNF333, ENSG00000214657, IL4R, PARVA, RN7SKP75, LINC02931, YPEL5P2, ENSG00000258568, MIR6127, ENSG00000254527, AL358972.1, MIR654, BARX1-DT, SETD2, RNU7-102P, PSMB1,
AC084882.1, TBC1D3P1, MAZ, ENSG00000233070, RANBP10, DISC1-IT1, PRDX5P1, ENSG00000213707, KDF1, ENSG00000279815, VN1R28P, LINC02324, OR10AF1P, ENSG00000258375, LOC124902803, CLDN1, AP001893.1, MT-TS2, ENSG00000221857, MIR5689, ZNF653, ENSG00000237748, LRRC58, TTLL8, ENSG00000275231,
KAT6B, MIR574, MILIP, VTRNA2-1, CGN, IGHV3-65, LOC100996660, AL355472.3, NEURL2, ITPKA, ENSG00000228825, AC079298.2, ENSG00000283367, BRAFP1, TRAM1L1, CYRIB, DYNC2LI1, SELENBP1, AC007849.1, MRGPRF, ENSG00000226702, LINC01885, TTLL10-AS1, THAP3P1, MIR3190,
AC103740.2, SPMIP8, SH3TC2-DT, AC012508.1, CLDN19, FKBP5, PLEKHG5, ENSG00000250417, TMTC1, STAB1, FASLG, MXRA7, MIR8059, PPP1R9B, RPL17P20, BMP8B, CEACAM16, RPL23AP71, RBM22P12, SHISA3, RCBTB2, MYH16, TBC1D30, TRBV6-5, ENSG00000253395,
ENSG00000272894, HOXA2, MIR185, ENSG00000248343, LOC124900196, MTUS2-AS2, PCBP4, VPS35, ST8SIA6, ENSG00000223768, USP47, PRIM2, USP22, PITRM1, AXL, ENSG00000231706, SNORA22C, AC079349.1, TRA2B, MIR2278, SLC38A4-AS1, TSKU, ENSG00000258671, ZKSCAN2-DT, MECOM,
AUNIP, FIG4, AC104758.4, ENSG00000254190, NBEAP2, ENSG00000243721, PIGN, RPL31P33, ENSG00000276214, NAA16, C22orf46P, LINC02052, TNS2, ENSG00000175841, TNNT2, PHOX2B-AS1, ENSG00000260469, OOEP, CHILL1, DGCR2, AP4B1, ENSG00000236388, ENSG00000262670, ERP27, RNU6-1005P,
PLS3-AS1, RPL31P31, C3orf22, DAW1, SPAST, ENSG00000203855, ENSG00000256799, AC243585.1, VPS51P5, RHOBTB2, AC006116.7, LINC01180, ENSG00000279672, EIF2AK2, UCP1, PKIB, RPL7P61, ENSG00000260778, ZNF475, SNORA70E, AC024075.2, NPNT, ENSG00000230338, ENSG00000279933, ACER3,
SNORD13E, ENSG00000240244, LOC124901990, KANSL1L, BTBD8, ENSG00000251461, ARPP19, AL356488.2, SPATA31J1, RN7SL791P, TAF9B, ENSG00000229389, RXFP4, ENSG00000264970, EEFSEC, SLC25A18P1, PPP2R5C, DAAM1, FABP5P3, CDK1, ENSG00000280683, TMEM217, ENSG00000251638, STX18-IT1, ENSG00000237842,
IGFBP3, ZNF2, SLC12A5, ACKR2, AL080313.1, AC087477.5, TRBV5-4, AC100768.1, KRTAP10-12, HLX-AS1, AC068418.1, MAL2, CFAP144, ENSG00000243347, AC011840.2, ENSG00000274527, AC008708.1, NR2F1-AS1, TOX3, RFC1, SP5, OSGIN1, RNA5SP155, ELL, ENSG00000274347,
MS4A8, SERPINC1, ENSG00000235102, PLCH1-AS1, ENSG00000258611, AC026585.1, NR4A3, RUMY1, ENSG00000237227, ST13P12, SEPTIN8, MPPE1P2, RN7SKP61, PIGS, FAM131B-AS2, ENSG00000226432, ENSG00000266441, ZMPSTE24, AC034198.2, ENSG00000256643, MAP3K20-AS1, MIR518A1, PPP3R1, MIR4479, CA5B,
LINC01547, ENSG00000270249, RNU6-430P, PLSCR1, PUF60, ENSG00000226149, SLC34A3, ZBTB12, DDI1, PINLYP, NUDT9, RBCK1, ARID4B, ENSG00000249210, SSTR3, AC009102.2, GFOD3P, ENSG00000267952, ENSG00000260093, RNU5E-4P, CEMIP, ENSG00000260173, ENSG00000280550, MIR548O2, ENSG00000226767,
AL021578.1, ENSG00000240869, ENSG00000265136, MALRD1, ANKRD49, ATP10B, SDHAF2, ENSG00000221961, ZNF473CR, TUBA1C, RN7SL869P, TRGV4, ENSG00000283563, ENSG00000260910, ENSG00000259521, NLRP2B, RNF39, LINC02369, AC027281.1, MIR2467, EGILA, LOC101929718, ENSG00000282024, KF459542.1, TUBA1A,
ENSG00000231533, SAMD10, AP001496.1, ENSG00000251450, LRRD1, TPM3, UBE2Q2P6, ENSG00000233235, INKA2, RNU4-14P, ENSG00000231032, USH1C, NECTIN2P1, RPL11P2, ZSWIM1, ENSG00000268942, AL606970.2, AC093503.1, ROS1, TLR7, CHMP6, CRB3, ENSG00000215102, RNU6-486P, FCSK,
ENSG00000278966, LOC100422274, SMARCD3, RN7SL350P, BTBD16, MIR1231, EVA1B, ENSG00000278451, AC020658.5, LINC02953, SNORD114-30, ENSG00000267385, AL359636.1, RNU6-1023P, CLASP2, RNU7-126P, LOC124900223, AC004852.2, LINC03016, U2SURP, USP25, RN7SL614P, AC092746.1, GOT1L1, KIAA1549L,
ENSG00000252473, UNC5B, MIR6499, LSR, AF235103.1, ENSG00000272619, NDUFA10, ENSG00000225076, RALGAPB, RPL13P2, AL133346.1, SEC14L1P1, CREM, ENSG00000261459, CMPK2, LRRC14, TRDMT1, MIR4477A, ENSG00000254433, LOC124905258, DPH6-DT, LCTL, SNRNP70, RNU1-17P, TMA7,
ENSG00000234261, LINC02735, PARGP1, ADCY9, ENSG00000225193, ENSG00000232228, PLAA, ENSG00000275011, ASB6, SYNJ1, ENSG00000233805, DYNC1LI2, MIR1225, SYT13, ATP2A3, GFRA3, ENSG00000278045, PAFAH1B2P2, CEACAMP1, SLC7A5, ZNF442, ENSG00000253172, APOC1, PES1P1, AVL9,
ENSG00000258941, AL121761.1, AC011933.2, LOC100288416, AL591721.1, SLAMF1, AC022211.3, LOC730668, GXYLT1P7, U91324.1, RNY4P37, ENSG00000268357, SCARNA10, TAC4, AC010336.2, ENSG00000259339, PSMG4, TBC1D22A, ENSG00000238139, PRH1, ZNF56P, TRGV3, AC034102.6, MIR3910-1, DAGLB,
RPL7AP44, LINC01692, ENSG00000248635, ENSG00000213228, NUP188, TAPT1-AS1, CACNB3, LIN52, AC010547.2, MTCYBP21, AC130324.2, KCTD21, SZRD1, SEC63, RRAS, AL445228.1, ENSG00000230243, SSBL5P, ABCA17P, KIF12, MOB3B, DHX9, ENSG00000234219, BOLA2P2, GPR22,
SPATA31D5P, AC016747.3, AC010320.3, RNU7-42P, B3GALT9, RPS3AP8, ENSG00000214826, AL646090.1, HEBP1, WDR18, NDUFA8, ENSG00000260746, H2BC7, AL500522.1, ADAMTSL5, MED6, SPSB4, ENSG00000233307, WDR53P1, ENSG00000259059, RN7SL225P, ENSG00000230137, ENSG00000254308, LINC02831, MCF2L2,
ENSG00000249465, ENSG00000237053, C1GALT1, LRRC75B, LINC00879, ENSG00000244159, ENSG00000279233, ABCA3, C1orf53, MRPL43, CCDC126, LINC02818, ENSG00000257155, ENSG00000253822, AP000640.1, ENSG00000254727, SCARA3, LINC02724, LINC02056, IGHJ6, PDE4C, AC008555.3, ACKR5, ATXN2L, COMMD2,
AC084757.2, RBM5-AS1, CBL, PTN, ENSG00000250961, AC092316.1, ENSG00000225194, ENSG00000276225, TAFA4, AC015727.1, TOMM22P6, AC016394.2, LMAN2L, KIF4B, SGF29, TERF1, LOC100421259, GDF2, RPL21P125, ENSG00000233170, ZNF250, ASCC3, RPL13P4, CHSY3, POLD1,
RNU6-907P, NRSN2, AC010542.5, ENSG00000269811, TIGD2, LINC01767, AC008705.2, COL16A1, TSPAN19, ARFIP1, AC068057.1, INSM2, ENSG00000234575, ZNF211, ITGB2, MIA2, AC133919.2, LOC105372558, RAB40C, RPL7P33, ZNF331, CCER2, MIR4322, CARD8, ZCCHC8,
SDCCAG8, LEUTX, MIR23B, STXBP4, ENSG00000213403, AC008060.2, TRIM16L, TUBA4A, ANKRD11-DT, RPL26P32, HHATL, DZIP1L, NAV2-AS4, ANGPT4, MIR124-2HG, C19orf67, CCDC198, MIR3065, CKB, SLC6A11, ENSG00000239527, ENSG00000230024, AC104063.1, TRBV7-6, TSSC4,
SNORD116-1, DSTN, MIR8064, CRHBP, AL031275.1, LRRC72, CCNB2, SDHAP4, GLTPD2, TMEM268, ENSG00000215156, LINC02541, RNU6-623P, RNA5SP189, ENSG00000231916, PRUNE1, LINC02730, OSBPL6, NEUROG3, ZP1, MIR616, RPS4XP12, CLEC4E, UQCC2, AC087885.1,
ENSG00000258542, AC005339.1, AC008750.4, KCNC3, HIC1, GPR143, RNU6-380P, ENSG00000233058, PSMD12P1, ENSG00000214881, ENSG00000260395, AC073263.1, ENSG00000259109, RTN4, GPBP1L1, ENSG00000259707, C3, APCS, GYS1, AL359094.2, RALBP1P1, AC018761.4, ENSG00000257254, UQCRC2P1, MMP10,
ENSG00000266899, MTRF1, ENSG00000230244, STAR, RHOXF1-AS1, RNA5SP448, AL008721.1, AC087627.1, ENSG00000277831, KCNQ1-AS1, RNU4-34P, LINC02906, KRTAP13-5P, MMP24OS, CHST7, KLF4, ENSG00000254424, AC106037.3, MIR3183, LOC102723324, AL358394.1, RPL19P4, ENSG00000238045, ENSG00000259171, MYOT,
ENSG00000186704, SLCO6A1, AC023632.6, PGAP1, RNMT, COX20, SNORA28, AL353689.2, ENSG00000213549, AF127936.1, PIAS2, LNX1-AS2, ENSG00000229211, AGGF1P8, KLF2, ACOT7, DEFB134, ABCB9, AP003555.1, ULBP2, ENSG00000255835, AC034238.2, CPSF4, AL392086.1, MRPS11,
TIE1, IGF2-AS, AL356652.1, MYO5A, MIR183, FCHSD2, PVALEF, ENSG00000276958, ENSG00000239941, ORAI2, HINT3, ENSG00000263551, ENSG00000255551, AP1M1, FTX, AC009095.1, ENSG00000248293, SNORD36A, RIPK1, ZBTB16, CEACAM5, FUT9, AC126323.6, AL021408.1, AL121928.1,
ENSG00000223117, SMAD5, CRYAB, RN7SL97P, THRSP, ENSG00000249965, ABHD14B, RPL21P42, SLC29A2, TRABD, RAP1B, TRAJ32, FAM162A, BCR, SRP14, CDH7, MT1F, CXXC5, TRPC2, ENSG00000274121, IL11RA, DKFZP434A062, ABCB4, LINC00471, ENSG00000228289,
ALDOB, CD4, ENSG00000237137, DICER1-AS1, ENSG00000243659, ENSG00000250455, ENSG00000223398, RNU6-407P, RALBP1, AC107886.1, RN7SL39P, CHCHD2P11, ENSG00000254941, TM4SF4, GLUD1P3, RN7SL638P, CASC17, RPL10P7, KRT18P53, FFAR1, ENSG00000224334, ENSG00000253477, ENSG00000280041, ZAN, ENSG00000234061,
ENSG00000261485, CILP2, ENSG00000273030, TMEM51-AS2, CELSR3, SIPA1L1, TTC7B, SLC28A2-AS1, FCHSD1, NFXL1, DPEP2NB, DOK3, CDIN1, ENSG00000253666, LINC01963, RPS10P3, ENSG00000259137, AC104389.5, MIR4742, LONP2, AC007786.3, PCDH20, MAG, RNF19B, LOC613206,
ENSG00000271264, ZNF800, CHAF1A, RN7SL96P, CCDC62, GPR149, NEUROG2-AS1, SYNE3, ISL1, AC078883.2, ENSG00000224466, EMILIN2, AC063919.1, CLYBL, LMAN1, SBF2-AS1, MESTIT1, AC079315.1, LRRN2, VN1R54P, NPY1R, HTR6, ENSG00000213170, AC021594.2, ENSG00000238048,
NPHP3-ACAD11, SRD5A3, NEURL1B, ERAL1, Z97653.1, LOC100533634, ENSG00000227969, LINC01761, GNAO1-DT, AC110716.1, UGT2B10, ELOVL3, ENSG00000267241, NXNL2, TNS3, LINC00951, ENSG00000259720, ENSG00000264659, LINC01581, AL135936.1, PILRB, ENSG00000224540, ENSG00000273004, ENSG00000256756, CPA5,
PDF, RPL23AP61, E2F6, COSMOC, LOC105370787, RITA1, AL132711.1, MIR22HG, PCDHGA3, RDH5, ENSG00000259421, PRDM8-AS1, RPS4XP4, CAPG, ENSG00000224066, RAD9A, PIP4P2, JMJD6, ENSG00000216906, WDR1, PRPH, AC011498.1, MIR205HG, ENSG00000239523, GARIN5A,
GNG7, RNU1-22P, CCDC88A, PLA2G10P1, SCLY, ENSG00000279152, PAQR3, PBX1, CCNF, ENSG00000278526, ENSG00000256167, LRRC59, ENSG00000259579, RNA5SP474, LOC124900464, FARSB, KLK4, RPS29P26, WDR3, LINC00410, OSBPL10, ACACB, MCHR2-AS1, MEAK7, MARCHF10-DT,
ENSG00000259031, SLC5A7, KIF5A, ENSG00000271119, AJUBA, KCTD3, LOC124900192, ENSG00000264834, HHIPL1, FBXW9, EXOC6B, ENSG00000241353, AC007731.3, PGAM2, AC026333.3, ENSG00000257725, MIR924, ENSG00000224758, AC026355.2, SLFNL1-AS1, RNU7-20P, NDUFA5, RPS7P1, ENSG00000151327, ENSG00000269118,
LINC00539, EDNRA, NUDT19, ENSG00000244031, GZMM, RN7SL60P, POFUT4, DCAF8L2, LLGL1, DCUN1D1, PYCR2, ZNF460, USP36, AC009120.5, TMEFF2, ABI2, C11orf52, MIR4261, RNVU1-24, LINC03103, RNU4ATAC11P, KCNB2, ENSG00000283016, ENSG00000248231, ENSG00000237418,
DLX2-DT, AP003486.1, ENSG00000226314, VAC14, AC099509.2, IGF2, TTC6, KRT83, ACADS, ENSG00000248295, LINC01726, ZNF114, STAP1, ENSG00000264570, CCDC68, ENSG00000256351, PLEKHM1, GNAT3, ENSG00000283269, DONSON, RNA5SP334, ENSG00000277460, MOAP1, BCL6, LY6G6F,
ENSG00000219149, AC097716.1, PIGA, ENSG00000223635, AL591212.1, AC104458.1, RNU6-1090P, LCE2B, GVQW3, KLF3, ENSG00000239408, DRGX, ENSG00000187812, ENSG00000214161, TEX52, MIR6088, TIRAP-AS1, RNA5SP181, VPREB1, ZNF639, KLF12, RNU6-89P, MIR1243, MIR30C1, TBX18,
TET1, AC018926.2, ENSG00000237722, AC104785.1, MIR1237, COX7B, MIR557, ZNF407, AC009034.1, E2F8, MT-ND4, ATP5MFP2, LINC01097, AC120114.2, SUPT20H, PAPPA, ENSG00000279977, ENSG00000189145, ENSG00000234087, SSNA1, NAA60, NBEAL1, LOC105374629, ENSG00000272002, AC107884.2,
AC069023.1, ELP1, AC018635.2, ENSG00000267550, ENSG00000280836, MIR6769A, ENSG00000242951, ENSG00000241859, SVBP, ENSG00000189372, MIR4733HG, ENSG00000249004, LOC100129456, AL359962.2, EGR3, PRAG1, ENSG00000270813, IGHVIII-76-1, ENSG00000283693, AC007036.2, KRT18P2, AL118558.3, ENSG00000273106, ILF3, GABRP,
MIR3194, ENSG00000280327, GPR55, RNF41, IL9RP2, AL356481.3, RNU6-437P, AC108058.1, AL135878.1, RPS15, FLOT1, AL358779.1, ENSG00000219532, DVL2, ENSG00000257844, NAPEPLD, PTCD1, ENSG00000223874, KANSL3, ENSG00000269303, ENSG00000233851, ENSG00000236894, RN7SKP37, AC107081.2, KCNH8,
FAM88B, RNU6-240P, FAHD2B, RLBP1, TSTD1, AC004882.2, OR5AP2, MIR210, CLDN20, ENSG00000225777, SMUG1-AS1, LOC100419624, PMAIP1, AL513327.3, BNIP1, RNU6-935P, NAXEP2, LOC93463, ENSG00000254552, NDUFB6, RNU6-1136P, GPER1, GLYR1, ENSG00000278977, RPSAP52,
LINC01639, LOC124904802, AC009511.2, TOX, RNU6-702P, GRID1, ENSG00000270915, CAPN15, CHI3L2, MEGF8, ADGRF4, HES3, CHRNA10, AL035691.1, BBS9, HMBS, ENSG00000264458, AC104116.1, NTAN1P1, ENSG00000235558, AP000864.1, AC110048.2, AC073651.1, EFCAB10-AS1, TWIST1,
ENSG00000250587, EIF4EP4, FAM230C, TLE1, NCKIPSD, BNIP3P35, CPSF2, ENSG00000279885, BPNT2P1, PTTG1, FDFT1, CASP8, RBM46-AS1, WASH2P, GCGR, AL603962.1, ENSG00000280405, ENSG00000250348, NKX2-2, TTBK1, AL132657.2, ENSG00000213478, TM2D2, AC008878.4, ARC,
ENSG00000279273, RPL10P1, MIR3972, CLDN22, WAPL-DT, MIR4692, ENSG00000276208, ENSG00000248587, SLC45A1, HIVEP3, PROZ, MYOCOS, AL136181.1, GPN1, ENSG00000279093, NETO1, AC005392.3, MMP9, ENSG00000254396, BNIP3P16, GRB14, TMC4, GSTA3, ADPRM, ENSG00000230161,
AC007879.4, FARS2-AS2, PSG9, AC120042.3, ANKRD44-IT1, KIAA1191, ENSG00000232743, LOC124900265, HMGN1, EPHB4, RNU7-84P, AC104623.1, ENSG00000189348, ENSG00000233677, CC2D1A, IFNG-AS1, PDXDC2P, AC005224.1, AC015923.1, AP005202.1, KRTAP19-1, ENSG00000231976, LOC105370791, PARD6B, SNORA3B,
BNIP3P25, ENSG00000223873, ENSG00000257464, R3HDM2-DT, ENSG00000269035, ENSG00000266648, DOCK8, ENSG00000230833, PBLD, MAD2L1BP, ZMIZ2, TSPAN18, MIR4277, RPL34P12, ATP5PD, GARIN3P1, FYCO1, TRIM11-AS1, DNM3, SPRR2C, COQ9, SPATC1, FHIP1A, MAFA-AS1, MAB21L3,
RN7SL148P, RNF123, CYP4V2, MCM4, RNU4ATAC16P, CEP55, ENSG00000237234, RPL17P31, SYN3, ERICH6-AS1, EEPD1, AP001496.2, TARS2, ARPIN, FSCN1, PCDHGC5, AC018809.2, FASTKD3, ENSG00000254061, TRIM56, ENSG00000227775, DPH5, DLL4, LOC105374042, ITM2C,
Z82217.1, ENSG00000278113, ENSG00000275646, ENSG00000262352, PSMG3P2, CD82, LRRC52, AC007326.2, GLMP, MIR215, FGFBP3-AS1, NAP1L4, KLK13, AC005696.1, STUB1, RPS13P1, UBE2Q2P11, ENSG00000228998, ASCC1, MACIR, ENSG00000182722, MAP3K9, AL035425.2, AMH, RN7SKP16,
PLP2, ARHGDIA, TPBG, RPAP3, ARRDC3-AS1, CD36, FOXA3, TAF6L, AC025165.4, SNORA31B, ENSG00000178882, IMPG1, FAM86GP, C17orf114, ENSG00000263237, AC008763.1, CYCSP55, VN1R38P, RN7SL145P, BLOC1S1, LINC02131, ENSG00000234350, ENSG00000224565, PSMA1, RNU6-94P,
ENSG00000256502, ENSG00000262120, ENSG00000235619, CCDC30, ENSG00000232115, IGHV3-57, MCM8, ZNF350, MAPKAP1, LOC645188, OXSM, LOC105374171, ENSG00000283331, PEDS1-UBE2V1, ODAPH, SFRP1, SNAP47, ENSG00000273407, PHF12, AC079766.1, AC120042.1, HHLA1, ENSG00000204637, ANKFY1, MCTS2,
CBX8, RPL7P12, RPS13P4, WWP1-AS1, PXN-AS1, OTULIN, ZNF682, GCHFR, PCDHGB4, BX322557.1, GPHRA, ENSG00000225745, USP18, ISG20L2, SLFN13, SLC25A53, PEX11A, ENSG00000227376, ENSG00000259910, VCP, PAFAH2, AP000692.1, COL6A2, ENSG00000280269, ENSG00000200488,
AL365181.1, RPL9P27, RTP2, RN7SKP14, ENSG00000250906, ENSG00000266445, MIR3612, PRKAB2, GALNT6, ENSG00000253546, PYCR1, CEP19, LINC01217, BCL2L2, EIF3EP2, ATP1B1, SATB2-AS1, ENSG00000267685, PALM2AKAP2-AS1, ENSG00000259555, AC019103.1, AC009988.1, ENSG00000256902, LINC01375, MYH10,
AC007546.1, DMXL1, FGD6, DUSP28, EXOSC7, AC019131.1, C3AR1, AL645941.3, ENSG00000242613, ZNF860, ENSG00000271025, CHRNB2, RNA5SP46, LBX1, ENSG00000226067, TDO2, AC073218.1, LOC124901189, STK40, ANKRD37, CILP, MIR7160, ENSG00000223869, ENSG00000227224, RBBP4P3,
PA2G4, IKBKGP1, ENSG00000258680, BAZ2B, ENSG00000224679, HYCC2, RNA5SP385, BORCS7, CWC15, AC107398.2, ACE2, NETO2, FADS3, ENSG00000256557, COA8, TATDN3, LHFPL3, ENSG00000259425, ENSG00000229834, AC104123.1, CAPN2, RNU6-250P, ENSG00000197376, RN7SL180P, AL445309.1,
FREM1, ENSG00000217783, PCDHB11, IGHV3-53, ADAMTS15, ENSG00000226810, SNORD89, SLC8A2, COX7A1, RNU6-9, ENSG00000224403, AC234772.2, EVPLL, SMOX, AC005909.1, MIR6799, ZYG11A, EPHB3, ENSG00000228507, IGHV1-2, AC023137.1, RPL18AP12, ENSG00000230570, ENSG00000258744, ENSG00000233098,
ENSG00000255347, EXOG, AC026202.1, RNA5SP471, KIAA0319, IFNA13, ENSG00000272053, LINC02244, Z82249.1, ALKBH4, ZFHX3, COL11A2, PSMC6, ENSG00000254145, ENSG00000236156, ZNF672, ENSG00000229550, SERP2, ENSG00000235316, ENSG00000214366, MIR124-2, MIF, CLDN10, AL049775.3, TNFRSF14,
ENSG00000227160, RANBP17, RNA5SP527, RPL24P5, STYXL1, ENSG00000235238, ENSG00000223812, ISOC2, ENSG00000231544, CDKL3, SNORD2, PLCL2, RNU6-1010P, HFE, ZBTB22, BTF3P14, ADGRA3, BCL2L2-PABPN1, SNORD13D, AC007448.3, ENSG00000157021, AC040914.1, ENSG00000255921, MTCYBP34, AC010319.3,
ENSG00000261349, CDC37, CYTIP, LINC02744, AC087516.1, RNU6-1231P, AL391422.3, AL691515.2, ZBTB46, AC012181.1, AC100778.3, SH3PXD2A-AS1, ENSG00000280240, ENTREP1, PSTPIP2, NR0B2, MBOAT2, NIPSNAP3A, GAS5, IKBKB-DT, AP000894.4, SPATA18, LINC02774, FDPSP3, ARHGEF2
